Gene set: SIM2
Species: Homo sapiens
Database: Harmonizome dataset Pathway Commons Protein-Protein Interactions
Description: single-minded family bHLH transcription factor 2. This gene represents a homolog of the Drosophila single-minded (sim) gene, which encodes a transcription factor that is a master regulator of neurogenesis. The encoded protein is ubiquitinated by RING-IBR-RING-type E3 ubiquitin ligases, including the parkin RBR E3 ubiquitin protein ligase. This gene maps within the so-called Down syndrome chromosomal region, and is thus thought to contribute to some specific Down syndrome phenotypes. Alternative splicing of this gene results in multiple transcript variants. [provided by RefSeq, Sep 2014] (NCBI Entrez Gene Database, 6493)
Link: http://www.ncbi.nlm.nih.gov/gene/6493
Set type: interacting protein
Association: protein-protein associations from low-throughput or high-throughput protein-protein interaction data
Measurement: association by data aggregation

Genes (25):
- AARSD1 (alanyl-tRNA synthetase domain containing 1)
- AIP (AHR interacting HSP90 co-chaperone)
- ARIH1 (ariadne RBR E3 ubiquitin protein ligase 1)
- ARNT (aryl hydrocarbon receptor nuclear translocator)
- ARNT2 (aryl hydrocarbon receptor nuclear translocator 2)
- BAG2 (BAG cochaperone 2)
- BAG4 (BAG cochaperone 4)
- CACYBP (calcyclin binding protein)
- FKBP5 (FKBP prolyl isomerase 5)
- FKBPL (FKBP prolyl isomerase like)
- HSP90AA1 (heat shock protein 90 alpha family class A member 1)
- HSP90AB1 (heat shock protein 90 alpha family class B member 1)
- HSPB1 (heat shock protein family B (small) member 1)
- MLF1 (myeloid leukemia factor 1)
- MLF2 (myeloid leukemia factor 2)
- NUDC (nuclear distribution C, dynein complex regulator)
- NUDCD3 (NudC domain containing 3)
- PRKN (parkin RBR E3 ubiquitin protein ligase)
- PSMD2 (proteasome 26S subunit ubiquitin receptor, non-ATPase 2)
- PTGES3 (prostaglandin E synthase 3)
- SGTA (small glutamine rich tetratricopeptide repeat co-chaperone alpha)
- STIP1 (stress induced phosphoprotein 1)
- STUB1 (STIP1 homology and U-box containing protein 1)
- TTC1 (tetratricopeptide repeat domain 1)
- UBC (ubiquitin C)
